# GOBP_REGULATION_OF_PROTEIN_POLYMERIZATION

Organism: Homo sapiens
Source: MSigDB 2026.2.Hs, GO biological process

regulation of protein polymerization

Members (174):
ABITRAM, ABL1, ADD1, ADD2, ADD3, AKAP9, ALOX15, AMBRA1, ANKRD53, ARF6, ARFGEF1, ARHGAP18, ARHGAP28, ARHGAP40, ARHGEF7, ARL2, ARPC5, ARPC5L, ASB2, AVIL, BAG4, BAIAP2, BAIAP2L1, BAIAP2L2, BIN1,
C15orf62, CAMSAP1, CAMSAP2, CAMSAP3, CAPG, CAPZA1, CAPZA2, CAPZA3, CAPZB, CARMIL1, CARMIL2, CAV3, CCL11, CCL21, CCL24, CCL26, CCR7, CDC42EP1, CDC42EP2, CDC42EP3, CDC42EP4, CDC42EP5, CDH5, CDK5R1, CDK5RAP2,
CFL1, CKAP5, CLASP1, CLASP2, CLIP1, CLIP3, COTL1, CRACD, CSF3, CTTN, CYFIP1, CYFIP2, CYRIA, CYRIB, DAAM2, DCTN1, DRG1, DYRK1A, EML2, EPS8, ESAM, EVL, FCHSD1, FCHSD2, FER,
FES, FLII, GBA2, GIT1, GSN, HAUS1, HAUS2, HAUS3, HAUS4, HAUS5, HAUS6, HAUS7, HAUS8, HAX1, HCK, HCLS1, HIP1R, HSP90AA1, HSPA1A, HSPA1B, INPP5J, KANK1, KANK2, KANK3, KANK4,
KIF21A, LATS1, LMOD1, LMOD2, LMOD3, MAP1B, MAP2, MAPRE1, MAPRE3, MAPT, MECP2, MIR214, MTPN, MYADM, NAV3, NCK1, NCK2, NCKAP1, NCKAP1L, NME7, NUMA1, OCLN, PAK1, PAK3, PDE4DIP,
PFN1, PFN2, PFN3, PINK1, PLEKHG2, PPP2CA, PPP2CB, PREX1, PRKCD, PRKCE, PRUNE1, PSRC1, PTK2B, PYCARD, RASA1, RDX, RPS3, SCIN, SKA1, SLAIN1, SLAIN2, SLIT2, SNCA, SNX9, SSH1,
SSH2, SSH3, STMN2, SVIL, TBCD, TENM1, TMOD1, TMOD2, TMOD3, TMOD4, TMSB4X, TOGARAM1, TPPP, TPPP2, TPPP3, TRIOBP, TTBK1, TUBB4A, TWF1, TWF2, VASP, VIL1, VILL, WASHC2C

Exact source: GO:0032271
